# histone modification (GO:0016570)

Organism: Caenorhabditis elegans
Source: WormEnrichr library GO Biological Process AutoRIF
Set type: genes linked to the term through PubMed papers that mention both

Genes (67):
C25G6.3, cbp-1, cec-3, ceh-22, cep-1, daf-16, damt-1, dpy-21, drh-3, egl-1, egl-43, ego-1, ekl-1, fos-1, him-17, him-8, his-71, his-72, hpl-1, hpl-2, htas-1, htz-1, jmjd-2, lin-11, lin-12,
lin-3, lin-35, lin-61, lys-4, mdf-2, mes-2, morc-1, mys-1, mys-2, nhr-67, nmad-1, nos-1, nos-2, nurf-1, ogt-1, prmt-5, prmt-7, prmt-9, rbr-2, rrf-3, san-1, set-1, set-16, set-18, set-2,
set-25, set-4, sig-7, sir-2.1, sir-2.4, smo-1, spo-11, spr-5, sumv-1, sumv-2, swsn-7, swsn-9, unc-4, utx-1, wago-1, wsp-1, xnd-1
